Drug-Induced Acute Liver Injury
Homo sapiens, DisGeNET, curated associations

UMLS: C3658290
Class: Disease or Syndrome

Associated genes (404):
CA3, ABCB1, NAT2, ACTB, ACTN4, ADAM8, AGT, AHR, ALB, ALDH9A1, ALDOB, AMBP, ANXA2, ANXA6, APOA1, APOE, APOH, ARG1, ARNT, BAX, BDH1, BDKRB2, BLVRB, BTD, SERPING1,
C3, CANX, CAT, SERPINA6, CDC25B, CDS1, CHRM3, CKB, CLU, ABCC2, COL3A1, CP, CPS1, CRP, CSF3, CTNNB1, CTSE, CYP1A2, CYP2A6, CYP2B6, CYP2C19, CYP2C9, CYP2E1, CYP3A4, CYP8B1,
DBT, DDB1, GADD45A, DHFR, DLAT, DSC2, E2F1, ECHS1, EIF4EBP2, CELA1, ENO1, EPHX1, ERN1, F3, ACSL1, FASN, FGA, FLT1, FMO3, NR5A2, GC, GDI1, GCLC, GCLM, GOT1,
GPD1, GRK4, GPT, CXCL1, GSN, GSR, GSTA4, GSTM1, GSTM2, GSTM3, GSTM4, GSTP1, GSTT1, HADHA, CFH, HLA-A, HLA-B, HLA-DQB1, HLA-DRB1, HMGB1, HMOX1, HPD, HPX, HRH2, HSPA5,
IFNA2, IFNG, IGF1, IL1A, IL1B, IL4, IL6, IL11, IL17A, IL18, CXCL10, IRAK1, ITPR1, JUND, KNG1, KRT8, KRT18, LBP, LCN2, LGALS3, FADS1, LTF, MAT1A, DNAJB9, MDH1,
ME1, MAP3K5, MMP2, MMP9, ABCC1, MST1, MST1R, MTHFR, NDUFS3, NFE2L2, NME2, NOTCH1, PNP, OGDH, P4HB, PAH, PC, PCOLCE, PCYT1A, PDK4, PGM1, PLAT, PLG, PLS3, POLG,
POLR2G, PON1, PPARA, MED1, PRKCD, PRKDC, PTGS2, PYGL, PZP, RASA1, RBP1, S100A11, CCL2, SHC1, SLPI, SOD1, SOD2, SOD3, SORD, SORL1, SPP1, SRP72, SULT1E1, SULT2B1, SUOX,
TALDO1, TBXA2R, TF, NR2F2, TGFBR1, TLR5, TNF, CCT3, TTR, COL14A1, VEGFA, VIM, VWF, TUBA1A, IL1R2, REEP5, USP5, ACOX3, TAGLN2, NR0B2, PEX11A, GGH, NR1I2, WASL, SELENBP1,
F2RL3, RGN, AIFM1, FCMR, LRAT, NREP, ADIPOQ, SLC22A8, FADS2, GSTO1, ATG5, GDA, EDEM1, PUM1, PAN2, XYLB, NR1I3, NR1H4, ABI1, NR1H3, ACTR3, AASS, BPNT1, TUBB4B, CAP1,
PDLIM5, PNRC1, IMMT, RIPK3, PARK7, CCT5, GANAB, BRD4, PANX1, HACL1, SLC13A4, HAVCR1, EIF2AK1, ERLEC1, CFAP20, NOX4, IL22, TMED7, LAP3, HAO2, ATP6V1D, DHRS7, SPIN2A, UGT1A9, OCIAD1,
TMEM38B, ECHDC1, DNAJC12, MCCC1, COQ9, SENP2, TCTN1, UBA5, UNC93B1, MAP1LC3B, SESN2, SLC10A7, TMEM164, TMEM117, DGAT2, ATOH8, CADPS2, SNX18, RDH13, SGF29, SLC25A29, MTPN, CCDC80, NFXL1, ALDH1L2,
PPTC7, ZDHHC23, PTF1A, H19, MALAT1, MIRLET7B, MIRLET7C, MIRLET7D, MIRLET7G, MIRLET7I, MIR100, MIR107, MIR10A, MIR10B, MIR1-1, MIR122, MIR125B1, MIR125B2, MIR130A, MIR130B, MIR132, MIR141, MIR142, MIR143, MIR148A,
MIR149, MIR150, MIR152, MIR17, MIR18A, MIR181C, MIR188, MIR191, MIR192, MIR193A, MIR194-1, MIR19A, MIR200C, MIR21, MIR210, MIR217, MIR218-1, MIR22, MIR221, MIR222, MIR23A, MIR23B, MIR27B, MIR29B2, MIR29C,
MIR301A, MIR30A, MIR30B, MIR320A, MIR34A, MIR34C, MIR93, MIR99A, SULT1C3, MIR328, MIR335, MIR337, MIR338, MIR342, MIR345, MIR367, MIR361, MIR378A, MIR423, MIR362, MIR452, MIR410, MIR193B, MIR497, MIR499A,
MIR503, MIR505, MIR483, MIR484, MIR455, MIR33B, MIR421, MIR532, MIR574, MIR589, MIR592, MIR625, MIR627, MIR629, MIR651, MIR660, CCR2, MIR766, MIR744, MIR877, MIR885, MIR1468, MIR1246, MIR1247, MIR1249,
MIR1307, MIR1306, MIR1285-1, MIR1291, MIR1260A, MIR1304, MIR1290, MIR1303, MIR764, MIR378C, MIR1260B, MIR3615, MIR4448, MIR4507, MIR151B, MIR4516, MIR378I, MIR3591, MIR4492, MIR1343, MIR5588, MIR5196, MIR6815, MIR6852, MIR7704,
MIR4433B, MIR7977, MIR1273H, MIR6741
